# site of DNA damage (GO:0090734)

Organism: Caenorhabditis elegans
Source: WormEnrichr library GO Cellular Component AutoRIF Predicted zscore
Set type: genes predicted for the term from their co-expression with genes already linked to it

Genes (200):
F57A10.4, dscc-1, F46B6.5, bath-30, eri-1, memi-1, jhdm-1, D1007.8, brf-1, nos-1, W05F2.6, sun-1, wago-1, wdr-5.3, nse-1, F52B5.2, ctnb-1, H31G24.3, drsh-1, nyn-2, snpc-1.2, C16C8.16, F55H2.7, Y50D4C.6, fsn-1,
Y54G2A.12, pgap-1, mes-4, C17G10.1, mex-6, tdpt-1, inx-22, mip-1, gon-4, F41G3.6, ztf-8, puf-5, psf-3, nish-1, usip-1, Y43E12A.3, C13G5.2, F55A11.4, chk-1, bath-2, F54D10.5, mig-5, C50E3.5, usp-46, F48A11.4,
marc-3, set-14, F52C6.2, T26A5.6, zyg-11, secs-1, F43G9.4, cpb-3, daf-18, ZK287.7, wdr-4, cpsf-4, fbxa-170, zif-1, F57C9.4, F23D12.2, slfl-3, C49F5.6, R06C7.2, Y119C1A.1, prom-1, F26A1.1, smc-5, exo-1, eco-1,
syp-5, gld-3, K07A1.17, deps-1, egg-3, mbtr-1, tbp-1, C50F2.2, hop-1, swah-1, wdr-83, F52C6.3, spn-4, F07H5.10, T13F2.6, ztf-1, fbxa-206, cdc-7, oops-1, rfc-3, T22D1.5, smc-6, tsp-12, meg-2, D2030.8,
lotr-1, bath-15, mei-1, zim-2, nse-4, haps-1, plk-1, cpna-3, sgo-1, sup-17, C16C10.1, mre-11, tcab-1, scc-1, mrg-1, rga-3, gras-1, W03C9.2, nefr-1, meg-1, mut-7, rad-51, F14H3.5, suds-3, cyb-2.1,
orc-4, rpap-2, H04D03.2, dsb-2, set-24, R05H10.3, ZC53.1, ent-5, cyb-2.2, har-2, rcor-1, msh-6, rpb-3, T24D1.2, brc-1, mex-5, orc-1, gon-14, Y52E8A.2, gfl-1, supr-1, C27D8.4, rad-54.L, pie-1, pig-1,
asps-1, puf-6, pgm-3, snpc-4, alg-5, trcs-1, C08F8.3, pigc-1, air-1, memi-2, set-5, nmat-2, dvc-1, cdc-25.1, ced-2, ari-1.4, dnj-26, rmh-1, F26G1.1, wee-1.3, lin-54, rbbp-5, gln-6, T02E1.2, pph-4.2,
R119.1, dna-2, W06B4.1, F14D7.2, fem-3, picc-1, C16A3.2, egc-2, hpr-17, unc-59, hrpk-2, ima-1, mip-2, taf-11.3, K09E3.7, W02D9.4, T12G3.6, C50B6.3, ZK616.5, pos-1, mina-1, C16C8.12, skr-17, inx-14, B0205.1
